Compound: CHLOROPROPYLATE
Species: Homo sapiens
Database: DSigDB
Evidence: PubChem bioassay activity

Targets (3):
- AR (androgen receptor): Potency 17.3739 uM; Potency 27.306 uM
- ESR1 (estrogen receptor 1): Potency 38.8952 uM; Ratio Potency (uM) 47.1227 uM
- NR3C1 (nuclear receptor subfamily 3 group C member 1): Potency 30.8956 uM
